Drugs and their targets in the Therapeutic Target Database (DSigDB)
Organism: Homo sapiens

Epothilone D: inhibitor of TUBB
CHEMBL298328: inhibitor of TUBB
CHEMBL130391: inhibitor of TUBB
CHEMBL217139: inhibitor of TUBB, TUBB4B
Ustiloxin D: inhibitor of TUBB, TUBB4B
Combretastatin: inhibitor of TUBB, TUBB4B
CHEMBL47426: inhibitor of TUBB, TUBB4B
Dolastatin 10: inhibitor of TUBB, TUBB4B
CHEMBL425789: inhibitor of TUBB, TUBB4B
CHEMBL217041: inhibitor of TUBB, TUBB4B
CHEMBL424885: inhibitor of TUBB, TUBB4B
6-ile-ustiloxin: inhibitor of TUBB, TUBB4B
Ustiloxin A: inhibitor of TUBB, TUBB4B
CHEMBL216433: inhibitor of TUBB, TUBB4B
cis-trismethoxy Resveratrol: inhibitor of TUBB, TUBB4B
CHEMBL216956: inhibitor of TUBB, TUBB4B
Ustiloxin F: inhibitor of TUBB, TUBB4B
paclitaxel: drug s of TUBB; inhibitor of TUBB4B
vinblastine: inhibitor of TUBB4B; drug s of TUBB4B
PX 12: inhibitor of TXN; drug s of TXN
CHEMBL567637: inhibitor of TXNRD1
CHEMBL204688: inhibitor of TXNRD1
Ridauran: inhibitor of TXNRD1; drug s of TXNRD1
spermidine: inhibitor of TXNRD1
4,6-Dinitro-2,1,3-benzothiadiazole: inhibitor of TXNRD1
Fotemustine: inhibitor of TXNRD1
CHEMBL238183: inhibitor of TYMP
6-Amino-5-bromouracil: inhibitor of TYMP
CHEMBL441540: inhibitor of TYMP
uridine: inhibitor of TYMP
CHEMBL213891: inhibitor of TYMP
CHEMBL211259: inhibitor of TYMP
CHEMBL435558: inhibitor of TYMP
CHEMBL395907: inhibitor of TYMP
CHEMBL558777: inhibitor of TYMP
SureCN2672214: inhibitor of TYMP
DNC010617: inhibitor of TYMP
CHEMBL235001: inhibitor of TYMP
CHEMBL213890: inhibitor of TYMP
CHEMBL536284: inhibitor of TYMP
